Organism: Danio rerio
Source: FishEnrichr library GO Biological Process 2018
Set type: genes annotated to a Gene Ontology biological process

Genes (14):
si:dkey-17m8, map3k21, axin1, map3k9, ripk1l, map3k10, map2k4b, si:ch211-45c16, map3k12, spag9a, map2k7, map2k4a, ripk2, mapk8ip3

Gene set: activation of JUN kinase activity (GO:0007257)
